Organism: Mus musculus
Source: MSigDB 2026.2.Mm, GO biological process

Members (7):
- Hdac2 (histone deacetylase 2)
- Mir208b (microRNA 208b)
- Ezh2 (enhancer of zeste 2 polycomb repressive complex 2 subunit)
- Hdac8 (histone deacetylase 8)
- Hnf4a (hepatic nuclear factor 4, alpha)
- Actr3 (ARP3 actin-related protein 3)
- Mef2c (myocyte enhancer factor 2C)

Gene set: GOBP_RESPONSE_TO_TRICHOSTATIN_A
response to trichostatin A
Exact source: GO:0035983
